Set: PMC7716236 F3
Species: Homo sapiens
Database: Enrichr library PFOCR Pathways 2023
Study: PMC7716236
Set type: genes read from a pathway figure of a published paper
Resource: https://pfocr.wikipathways.org/

Genes (11):
ALDOA, PGAM1, NDUFB6, GAPDH, LDHB, PGAM4, LDHA, CTRL, SDHA, DAP, GAPDH-PS15
